Organism: Sus scrofa
Source: Gene Ontology annotations
Aspect: biological process
Evidence codes: IBA biological aspect of ancestor; IEA electronic annotation

Genes annotated directly (3):
- HSPA5 (heat shock protein family A (Hsp70) member 5): involved in, IEA
- COPS5 (COP9 signalosome subunit 5): involved in, IEA
- FICD (FIC domain protein adenylyltransferase): involved in, IBA; IEA

Further genes annotated to more specific terms (4):
UFL1, BFAR, DDRGK1, TMBIM6

GO term: regulation of IRE1-mediated unfolded protein response
Any process that modulates the frequency, rate or extent of the IRE1-mediated unfolded protein response.
Identifier: GO:1903894
Synonyms: regulation of endoplasmic reticulum unfolded protein response; IRE1 signaling; regulation of IRE1 branch of UPR; regulation of UPR signaling by IRE1 stress sensor
Parent terms: is a regulation of endoplasmic reticulum unfolded protein response
Regulates: regulates IRE1-mediated unfolded protein response
Child terms with annotated genes: negative regulation of IRE1-mediated unfolded protein response (5)
